# PMC5560912-main.nxml--Up-regulated

Organism: Homo sapiens
Source: Enrichr library Rummagene signatures
Set type: gene sets mined from supplementary tables of open-access papers
Resource: https://rummagene.com/

Labelled up (21):
ABHD4, PLPP1, G6PC3, B3GAT3, MTHFR, PAPSS1, MPC2, GLS, SLCO2A1, NDST1, SLC6A8, STARD7, SULT1C2, ELOVL5, SLC16A3, PLCG1, PDE6D, PON2, PFKP, AGPAT1, SLC22A5

Study: PMC5560912
